GO term: aggrephagy
Species: Rattus norvegicus
Database: Gene Ontology annotations
Description: The selective degradation of protein aggregates by macroautophagy.
Identifier: GO:0035973
Parent terms: is a macroautophagy
Aspect: biological process
Evidence codes: IBA biological aspect of ancestor; IEA electronic annotation; ISO sequence orthology; ISS sequence or structural similarity

Genes annotated directly (7):
- Atg4b (autophagy related 4B, cysteine peptidase): involved in, IBA
- Atg4d (autophagy related 4D, cysteine peptidase): involved in, IBA
- Atg5 (autophagy related 5): involved in, IBA; IEA; ISO
- Sqstm1 (sequestosome 1): involved in, ISS; IBA; IEA; ISO
- Ubqln1 (ubiquilin 1): involved in, ISS; ISO
- Wdfy3 (WD repeat and FYVE domain containing 3): involved in, IBA; IEA; ISO
- Wdr81 (WD repeat domain 81): involved in, ISS; IBA; ISO
